# cholestasis

Organism: Caenorhabditis elegans
Source: Alliance of Genome Resources disease annotations
Evidence codes: IEA electronic annotation

A bile duct disease that is characterized by where bile cannot flow from the liver to the duodenum.

Associated genes (72):
- aak-1 (5'-AMP-activated protein kinase catalytic subunit alpha-1): marker via orthology, IEA based on Prkaa1 (Rno)
- aak-2 (5'-AMP-activated protein kinase catalytic subunit alpha-2): marker via orthology, IEA based on Prkaa1 (Rno)
- abch-1 (ABC transporter domain-containing protein): marker via orthology, IEA based on Abcg5 (Rno)
- abcx-1 (ABC transporter family G domain-containing protein): marker via orthology, IEA based on Abcg8 (Rno)
- acn-1 (Inactive angiotensin-converting enzyme-related protein): marker via orthology, IEA based on Ace (Rno)
- adh-5 (Alcohol dehydrogenase class-3): marker via orthology, IEA based on Adh5 (Rno)
- alh-3 (10-formyltetrahydrofolate dehydrogenase): marker via orthology, IEA based on Aldh1l1 (Rno)
- amx-2 (monoamine oxidase): marker via orthology, IEA based on Maob (Rno)
- argn-1 (Arginase): marker via orthology, IEA based on Arg1 (Rno)
- cri-2 (Putative metalloproteinase inhibitor tag-225): marker via orthology, IEA based on Timp1 (Rno)
- ctl-1 (Catalase-2): implicated via orthology, IEA based on Cat (Rno)
- ctl-2 (Peroxisomal catalase 1): implicated via orthology, IEA based on Cat (Rno)
- ctl-3 (Catalase): implicated via orthology, IEA based on Cat (Rno)
- cyp-13A1 (Putative cytochrome P450 CYP13A1): marker via orthology, IEA based on Cyp3a2 (Rno), Cyp3a23-3a1 (Rno)
- cyp-13A10 (Putative cytochrome P450 CYP13A10): marker via orthology, IEA based on Cyp3a2 (Rno), Cyp3a23-3a1 (Rno)
- cyp-13A11 (Cytochrome P450): marker via orthology, IEA based on Cyp3a2 (Rno), Cyp3a23-3a1 (Rno)
- cyp-13A12 (Cytochrome P450): marker via orthology, IEA based on Cyp3a2 (Rno), Cyp3a23-3a1 (Rno)
- cyp-13A2 (Putative cytochrome P450 CYP13A2): marker via orthology, IEA based on Cyp3a2 (Rno), Cyp3a23-3a1 (Rno)
- cyp-13A3 (Putative cytochrome P450 CYP13A3): marker via orthology, IEA based on Cyp3a2 (Rno), Cyp3a23-3a1 (Rno)
- cyp-13A4 (Putative cytochrome P450 CYP13A4): marker via orthology, IEA based on Cyp3a2 (Rno), Cyp3a23-3a1 (Rno)
- cyp-13A5 (Putative cytochrome P450 CYP13A5): marker via orthology, IEA based on Cyp3a2 (Rno), Cyp3a23-3a1 (Rno)
- cyp-13A6 (Putative cytochrome P450 CYP13A6): marker via orthology, IEA based on Cyp3a2 (Rno), Cyp3a23-3a1 (Rno)
- cyp-13A7 (Putative cytochrome P450 CYP13A7): marker via orthology, IEA based on Cyp3a2 (Rno), Cyp3a23-3a1 (Rno)
- cyp-13A8 (Putative cytochrome P450 CYP13A8): marker via orthology, IEA based on Cyp3a2 (Rno), Cyp3a23-3a1 (Rno)
- cyp-13B1 (Putative cytochrome P450 cyp-13B1): marker via orthology, IEA based on Cyp3a2 (Rno), Cyp3a23-3a1 (Rno)
- cyp-13B2 (Cytochrome P450): marker via orthology, IEA based on Cyp3a2 (Rno), Cyp3a23-3a1 (Rno)
- F15E6.6 (Xanthine dehydrogenase): marker via orthology, IEA based on Xdh (Rno)
- F21G4.1 (Solute carrier organic anion transporter family member): marker via orthology, IEA based on Slco1b2 (Rno)
- F47E1.2 (Solute carrier organic anion transporter family member): marker via orthology, IEA based on Slco1a4 (Rno), Slco1b2 (Rno)
- F47E1.4 (Solute carrier organic anion transporter family member): marker via orthology, IEA based on Slco1a4 (Rno), Slco1b2 (Rno)
- F56A4.4 (GST N-terminal domain-containing protein): marker via orthology, IEA based on Gstp1 (Rno)
- gad-3 (putative aldehyde oxidase gad-3): marker via orthology, IEA based on Xdh (Rno)
- gspd-1 (Glucose-6-phosphate 1-dehydrogenase): marker via orthology, IEA based on G6pd (Rno)
- gst-1 (Glutathione S-transferase P): marker via orthology, IEA based on Gstp1 (Rno)
- gst-10 (Glutathione S-transferase P 10;glutathione transferase): marker via orthology, IEA based on Gstp1 (Rno) | implicated via orthology, IEA based on Gstm1 (Rno)
- gst-23 (Glutathione S-transferase): marker via orthology, IEA based on Gstp1 (Rno) | implicated via orthology, IEA based on Gstm1 (Rno)
- gst-25 (Glutathione S-transferase): marker via orthology, IEA based on Gstp1 (Rno)
- gst-41 (glutathione transferase): marker via orthology, IEA based on Gstp1 (Rno)
- K05C4.5 (WD_REPEATS_REGION domain-containing protein): implicated via orthology, IEA based on UTP4 (Hsa)
- lmp-1 (LAMP family protein lmp-1): implicated via orthology, IEA based on Lamp2 (Rno)
- lmp-2 (Lysosome-associated membrane glycoprotein 5): implicated via orthology, IEA based on Lamp2 (Rno)
- mrp-1 (ABC-type glutathione-S-conjugate transporter): marker via orthology, IEA based on Abcc2 (Rno), Abcc3 (Rno); IEA based on ABCC2 (Hsa) | implicated via orthology, IEA based on Abcc2 (Rno)
- mrp-2 (ABC-type glutathione-S-conjugate transporter): implicated via orthology, IEA based on Abcc2 (Rno) | marker via orthology, IEA based on Abcc2 (Rno), Abcc3 (Rno); IEA based on ABCC2 (Hsa)
- mrp-6 (Multidrug resistance-associated protein lethal(2)03659): marker via orthology, IEA based on Abcc4 (Rno)
- mrp-7 (Multidrug resistance protein mrp-7): marker via orthology, IEA based on ABCC2 (Hsa) | implicated via orthology, IEA based on Abcc2 (Rno)
- nhr-159 (NR LBD domain-containing protein;Nuclear Hormone Receptor family): marker via orthology, IEA based on Nr1h4 (Rno)
- nhr-188 (Nuclear Hormone Receptor family): marker via orthology, IEA based on Nr1h4 (Rno)
- nhr-189 (Nuclear Hormone Receptor family): marker via orthology, IEA based on Nr1h4 (Rno)
- nhr-253 (Nuclear Hormone Receptor family): marker via orthology, IEA based on Nr1h4 (Rno)
- nhr-8 (Nuclear hormone receptor family member nhr-8): marker via orthology, IEA based on Nr1i2 (Rno), Nr1i3 (Rno)
- pgp-1 (Multidrug resistance protein pgp-1): implicated via orthology, IEA based on ABCB4 (Hsa), Abcb4 (Mmu) | marker via orthology, IEA based on Abcb1b (Rno), Abcb4 (Rno)
- pgp-12 (P-GlycoProtein related): marker via orthology, IEA based on Abcb11 (Rno), Abcb1b (Rno), Abcb4 (Rno) | implicated via orthology, IEA based on ABCB4 (Hsa), Abcb11 (Rno), Abcb4 (Mmu)
- pgp-14 (P-glycoprotein 14): marker via orthology, IEA based on Abcb11 (Rno), Abcb1b (Rno), Abcb4 (Rno) | implicated via orthology, IEA based on ABCB4 (Hsa), Abcb11 (Rno), Abcb4 (Mmu)
- pgp-2 (ABC-type xenobiotic transporter): marker via orthology, IEA based on Abcb11 (Rno), Abcb1b (Rno), Abcb4 (Rno) | implicated via orthology, IEA based on ABCB4 (Hsa), Abcb11 (Rno), Abcb4 (Mmu)
- pgp-3 (Multidrug resistance protein pgp-3): implicated via orthology, IEA based on ABCB4 (Hsa), Abcb11 (Rno), Abcb4 (Mmu) | marker via orthology, IEA based on Abcb11 (Rno), Abcb1b (Rno), Abcb4 (Rno)
- pgp-4 (P-GlycoProtein related): marker via orthology, IEA based on Abcb11 (Rno), Abcb1b (Rno), Abcb4 (Rno) | implicated via orthology, IEA based on ABCB4 (Hsa), Abcb11 (Rno), Abcb4 (Mmu)
- pgp-5 (P-GlycoProtein related): implicated via orthology, IEA based on ABCB4 (Hsa), Abcb4 (Mmu) | marker via orthology, IEA based on Abcb1b (Rno), Abcb4 (Rno)
- pgp-6 (P-GlycoProtein related): marker via orthology, IEA based on Abcb11 (Rno), Abcb1b (Rno), Abcb4 (Rno) | implicated via orthology, IEA based on ABCB4 (Hsa), Abcb11 (Rno), Abcb4 (Mmu)
- pgp-7 (P-GlycoProtein related): implicated via orthology, IEA based on ABCB4 (Hsa), Abcb11 (Rno), Abcb4 (Mmu) | marker via orthology, IEA based on Abcb11 (Rno), Abcb1b (Rno), Abcb4 (Rno)
- pgp-8 (P-GlycoProtein related): marker via orthology, IEA based on Abcb11 (Rno), Abcb1b (Rno), Abcb4 (Rno) | implicated via orthology, IEA based on ABCB4 (Hsa), Abcb11 (Rno), Abcb4 (Mmu)
- pgp-9 (P-GlycoProtein related): implicated via orthology, IEA based on ABCB4 (Hsa), Abcb4 (Mmu) | marker via orthology, IEA based on Abcb1b (Rno), Abcb4 (Rno)
- pvf-1 (Platelet-derived growth factor (PDGF) family profile domain-containing protein): marker via orthology, IEA based on Pdgfb (Rno)
- pygl-1 (Alpha-1,4 glucan phosphorylase): implicated via orthology, IEA based on Pygm (Rno)
- unc-45 (UNC-45/Cro1/She4 central domain-containing protein): implicated via orthology, IEA based on UNC45A (Hsa)
- vps-18 (Vacuolar protein sorting-associated protein 18 homolog): implicated via orthology, IEA based on vps18 (Dre)
- vps-33.2 (Vacuolar protein sorting-associated protein 33B): implicated via orthology, IEA based on VPS33B (Hsa)
- xdh-1 (xanthine dehydrogenase): marker via orthology, IEA based on Xdh (Rno)
- Y32F6B.1 (Solute carrier organic anion transporter family member): marker via orthology, IEA based on Slco1a4 (Rno), Slco1b2 (Rno)
- Y45G12C.3 (GST N-terminal domain-containing protein): marker via orthology, IEA based on Gstp1 (Rno)
- Y71G10AR.4 (P3 protein): marker via orthology, IEA based on Slc10a1 (Rno)
- zmp-5 (Peptidase metallopeptidase domain-containing protein): marker via orthology, IEA based on Mmp2 (Rno)
- zoo-1 (Tight junction protein ZO-1): marker via orthology, IEA based on Tjp1 (Rno)

Further genes annotated to more specific terms (118):
abt-2, abts-1, abts-2, abts-3, abts-4, acox-1.1, acox-1.2, acox-1.3, acox-1.4, add-1, add-2, asp-15, asp-17, asp-4, asp-7, bcs-1, C01G5.5, C05C9.1, C06E8.5, C07D8.6, C24A3.4, C27C7.5, C32D5.12, C32F10.8, C53D5.5,
C56G3.2, cah-3, cah-5, cah-6, cat-4, cki-2, cpb-1, cpb-2, cpb-3, cyp-44A1, daf-12, daf-18, dgn-1, dgn-2, dhcr-7, erm-1, exc-15, F01G10.10, F25D1.3, F46A8.4, F46A8.5, F46A8.8, F49F1.10, F49F1.18, F49F1.9,
F53F1.2, F59F5.3, glp-1, H14N18.4, hda-2, hmg-1.2, hmgs-1, hum-2, K02F3.2, K03B8.6, K05F1.6, let-502, lin-12, mks-3, mks-5, mks-6, mlt-11, nhr-166, nhr-221, nhr-48, npp-11, npr-24, oct-1, osta-2, osta-3,
pcn-1, piit-1, pmp-1, pmp-2, R04A9.7, R06A10.4, rege-1, rho-1, rsks-1, skn-1, sknr-1, slc-25A18.1, sod-2, sod-3, spc-1, spe-39, srp-2, srp-6, srp-7, srp-8, sta-1, T03D8.6, T19C3.5, tag-290, tat-2,
tat-3, tra-1, unc-44, unc-70, wrt-1, wrt-4, wrt-6, wrt-7, wrt-8, Y39G8B.1, Y7A9A.1, ZC443.1, zfyv-19, ZK892.4, zmp-2, zmp-3, zmp-6, ztf-14

Identifier: DOID:13580
Synonyms: bile duct obstruction; bile duct obstructions; bile occlusion; Biliary Stases; biliary stasis; cholestases
Parent terms: is a bile duct disease
Child terms with annotated genes: congenital bile acid synthesis defect (16); ARC syndrome (2); GRACILE syndrome (1); COACH syndrome (3); obstructive jaundice (16); biliary atresia (17); extrahepatic cholestasis (23); intrahepatic cholestasis (82)
